Cell type: Vascular endothelial cell, Ovary, Ovarian clear cell carcinoma
Species: Homo sapiens
Database: CellMarker 2.0
Cell Ontology: CL:0000115
Papers: A multi-ethnic analysis of immune-related gene expression signatures in patients with ovarian clear cell carcinoma. The Journal of pathology 2021 (PMID 34322886)
Tissue: Ovary
Condition: Ovarian clear cell carcinoma

Marker genes (1):
- VEGFC (vascular endothelial growth factor C): experiment (PMID 34322886)
